Organism: Mus musculus
Source: Enrichr library miRTarBase 2017
Set type: experimentally supported targets of a microRNA
Resource: http://mirtarbase.mbc.nctu.edu.tw/

Genes (234):
Zc3h12d ZNF546 Maf Ssr1 Slc16a10 Rasa2 Slc6a17 Dnajb6 Tnfrsf11a Loxl3 Cytip Erc1 Piwil2 Arl4c Ccpg1 Rraga Arl14epl Iws1 Slc12a2 KIAA2026 ZNF839 Mtfr2 Hook3 ZNF446 Gxylt1
Phactr2 Piga Pappa Oip5 Ctif Kcna4 Slc16a9 Plag1 Gpd1l Kif1b Rgl1 Klf8 Stxbp6 Snx27 SLX1A Cops7b Zbtb39 Adam19 Chic1 Lrrc19 Akap7 Tubal3 Arf3 Fndc3a Eif2s1
Gabpb1 Gngt1 Htt Otog Ids Bcl2l15 Mmp12 Cwf19l2 Spta1 Phtf2 Ccna2 Tnrc6b Gsk3b Casp8 Psd3 Sh3kbp1 Tbc1d13 Chek1 Klhl21 Tmprss13 Il15ra Tmem201 Rufy2 Arl15 Gfod1
Rabgap1 Prr5 Ston2 Bpifc Tcf4 Ociad2 Jag2 Anln Chsy3 Grik3 Slc6a8 Lzts3 Iars2 Snrpb2 Tmem200a Slc25a46 Atf2 Nxpe3 Zfp462 Plxna1 Cd28 Unc5c Mylk Kctd11 Unc5a
Tmem178b Slc39a14 Septin3 B3gnt2 Fam114a1 Fat3 Ephb3 Ccdc138 Cebpa Synj2bp Itpripl2 Ldb3 Nacc2 ZNF669 Spock2 Pcgf2 Atg10 Cstf3 Prrg3 Csnk1g3 Mrps24 Atosb Ubac1 Fam168b Zfp827
Ptdss1 Srgap3 Rnasel Prpf18 Fhip2b Lin28b Wdr26 H1f3 Tbc1d22b Nras Rbm47 Mast4 H4c2 Bbc3 Ado Csrnp3 Pofut1 Wfs1 Ppargc1a Ppp1r14c Fbxo45 KIAA1143 Cnr1 Pik3r1 Ankle1
Dusp18 Bub1 Cdk19 Trhr Fnbp1 Mast3 Azi2 Mtf1 Zfp354a Pgm2l1 Asb13 Rnf157 C2cd4c Oas3 Haus2 Acot11 Slc10a5 Atp7a Rnf152 Usp27x Synpo2l Tmem167 C16ORF52 Gmeb1 Armc2
Insig2 Fbxl17 Slc1a7 St8sia1 Epha4 Cep170b E2f1 Septin11 Mtx3 Tdrd1 Pard6b Slfn5 Tll1 Ss18l1 Tlr4 Mef2a Tnfsf10 Hk2 Slc41a3 Slc47a1 Diras2 Rsbn1l Cysltr1 Scrt2 Sin3a
C8ORF48 Nfatc2 Rbbp9 Stard8 Eno2 Pitpnb Syt2 Lhfpl3 Plau Tas1r3 C16ORF91 Fam107a Fbxl14 TPTE2 Zbtb41 Rps3 Casz1 Pdxk Sass6 Taf7 Cep76 Lonrf1 Tigd5 Acvr2a Sytl4
Satb2 Dzank1 Tmem161b Cry2 Bsn Gabra2 Ccdc169 Rwdd4a Ido2

Gene list: mmu-miR-466o-3p
